# BRSK2

Organism: Homo sapiens
Source: miEAA, miRTarBase mature

microRNAs (21):
hsa-miR-1207-5p, hsa-miR-1827, hsa-miR-26b-5p, hsa-miR-3141, hsa-miR-3960, hsa-miR-4285, hsa-miR-4433b-5p, hsa-miR-4467, hsa-miR-4508, hsa-miR-4763-3p, hsa-miR-4767, hsa-miR-486-3p, hsa-miR-5090, hsa-miR-6132, hsa-miR-6721-5p, hsa-miR-6727-5p, hsa-miR-6775-5p, hsa-miR-6789-3p, hsa-miR-6832-3p, hsa-miR-6836-5p, hsa-miR-8072
